Disease: disorder of sexual differentiation
Species: Homo sapiens
Database: GenCC gene-disease validity submissions
Identifier: MONDO:0002145

Genes (2):
- IGSF10 (immunoglobulin superfamily member 10): moderate (autosomal dominant, PanelApp Australia) PMID:27137492 PMID:31042289; moderate (autosomal recessive, PanelApp Australia) PMID:27137492 PMID:31042289
- RXFP2 (relaxin family peptide receptor 2): limited (autosomal recessive, PanelApp Australia) PMID:20963592 PMID:31167797
